Organism: Homo sapiens
Source: HGNC gene groups

Members (7):
- CORO1A (coronin 1A)
- CORO1B (coronin 1B)
- CORO1C (coronin 1C)
- CORO2A (coronin 2A)
- CORO2B (coronin 2B)
- CORO6 (coronin 6)
- CORO7 (coronin 7)

Gene group: Coronins (CORO)
Coronin is an actin binding protein which also interacts with microtubules and in some cell types is associated with phagocytosis. Coronin proteins are expressed in a large number of eukaryotic organisms from yeast to man. References: PMID:23765056.
Identifier: HGNC group 495
